Organism: Homo sapiens
Source: Harmonizome dataset NURSA Protein Complexes
Set type: protein complex
Association: protein-protein complex associations by identification of protein in complex recovered using IP-MS
Measurement: protein complex by immuno-precipitation followed by mass spectrometry

Genes (163):
PCBP2, RNF187, GLUD2, RALGAPA2, TUBB2A, FLNA, BAG6, TOP2A, POLDIP3, ARHGAP17, HSPA8, MARK3, CD2AP, SNRPB, GTF2H2C_2, KIF2C, PKP3, PPP2CB, SF3B3, DDB1, TRIP13, EXOSC6, CNOT1, REPS1, REPS2,
ASZ1, RBM14, RUVBL1, SAMHD1, TUBB, ATXN1L, PCMT1, MARS1, APEH, SEC16A, CLTC, IPO5, KPNB1, CAD, SH3GLB2, EEF1A1, HCFC1, HSP90AA1, SNRPA, SNRPE, HSPB1, STRN, PCDHGA10, MPHOSPH9, GCN1,
STRN4, HSP90AB1, UBA52, KIAA1217, PHKB, PRRC2A, HSPA1L, ZNF598, CAPZA1, SYNCRIP, SNRPB2, PLOD3, DCD, TOR1AIP1, PABPC4, PHKG2, SMC3, ANKS3, TRIM21, TUBA1C, FHL2, EFTUD2, RPL12, DLG5, MPRIP,
CTTNBP2NL, DSP, OSBPL3, CLTCL1, HSPA5, SAMD1, DGKG, RORA, MARK4, MRE11, ACTB, ANKHD1-EIF4EBP3, RPL19, TUBB6, TUBB4B, CTPS2, ECT2, ACTG2, HELLS, FBXO22, PPP2R1A, FHAD1, EPRS1, VARS1, VIM,
MARK2, EEF1D, MTCL1, RAD50, PCBP1, ZHX2, ACTG1, HNRNPU, MON2, IARS1, WRNIP1, DNAJA1, KAT14, EEF1A2, CEP170, ANKRD17, LARS1, BAG3, YWHAB, CCAR2, HSPH1, HSPA2, TUBB7P, C4B, KARS1,
CUL5, HSPA1B, LRRC40, BAG2, RUVBL2, TUBAL3, EXOSC9, RALBP1, PFKP, CIT, STX1A, KNSTRN, ATXN2L, TUBA3E, HSPA6, RARS1, MAP7, LMNA, TBL1XR1, SNRPD3, EEF1G, HSPA1A, QARS, CARS1, LPAR2,
DYNC1H1, CIC, PRDX1, SNRNP200, STRN3, TRIM33, THEMIS2, PLOD1, TBR1, TUBA4A, GEMIN5, SFPQ, RRBP1

Gene set: BL8288 (TOR1AIP1)
